Phenotype: clavicle hypoplasia
Species: Mus musculus
Database: Mouse Genome Informatics, Mammalian Phenotype annotations of single-gene genotypes
Description: decrease in the number of normal cells in normal arrangement in the clavicle, typically resulting in decreased size
Identifier: MP:0004337
Synonyms: hypoplastic clavicles
Parent terms: is a small clavicle

Genes whose perturbation gives this phenotype (3):
- Ifitm5 (interferon induced transmembrane protein 5): Ifitm5<em1Pmof>/Ifitm5<+> PMID:29174564
- Runx2 (runt related transcription factor 2): Runx2<tm1Kish>/Runx2<+> PMID:17786208; Runx2<tm1Mjo>/Runx2<+> PMID:9182764; Runx2<tm1Jals>/Runx2<tm1Jals> PMID:19028669; 1 more
- Sp7 (Sp7 transcription factor 7): Sp7<tm1Crm>/Sp7<tm1Crm> PMID:11792318
